Organism: Caenorhabditis elegans
Source: WormEnrichr library GO Biological Process AutoRIF Predicted zscore
Set type: genes predicted for the term from their co-expression with genes already linked to it

Genes (200):
aat-5 abts-3 acy-2 aex-3 aexr-3 amt-3 apt-9 arcp-1 arrd-17 arrd-6 bug-1 C03H5.6 C26D10.6 cab-1 cah-6 cal-4 camt-1 ccb-1 cdka-1 cest-19 cha-1 cho-1 ckr-2 clh-2 clip-1
cmk-1 cpna-5 daf-37 daf-5 dgk-1 dgk-3 dgk-5 DH11.5 dmsr-1 dmsr-8 dop-1 dop-2 dop-3 dop-5 drn-1 dyn-1 eat-4 egl-2 egl-21 egl-47 egl-8 exp-2 F10E7.9 F19C6.3 F20A1.4
F20D6.8 F21D12.3 F28E10.1 F32B5.7 F54C9.7 F54G2.1 flp-1 flp-18 flp-9 frm-8 frpr-9 gar-1 gar-2 gbb-1 gbb-2 glb-24 glb-25 glc-3 glr-5 gpa-3 gpa-7 gpcp-1 H01G02.3 H10E21.5 hif-1
ida-1 ilcr-1 inx-1 jip-1 jnk-1 K02F2.5 K05F1.6 K09E4.4 kcc-2 kcnl-1 kcnl-2 kcnl-3 kin-1 kvs-3 lec-3 lev-10 lgc-39 lgc-46 lgc-56 lgc-57 lgc-58 lim-9 lite-1 madd-4 marc-5
mec-1 mfsd-6 mgl-3 mpz-1 nca-2 ncx-4 nep-11 nep-21 nep-26 nhr-1 nlp-13 nlp-14 nlp-18 nlp-8 npr-16 npr-18 npr-2 npr-3 npr-7 nrsn-1 nrx-1 nssp-70 olrn-1 pde-1 pde-3
pde-4 pdf-1 pdfr-1 pghm-1 pitp-1 plc-1 pll-1 prhg-1 ptl-1 qui-1 rab-3 rbf-1 rga-6 rgs-6 rimb-1 rpy-1 sad-1 sbt-1 scd-2 seb-3 shk-1 shl-1 sipa-1 slo-2 snn-1
snt-3 snt-4 sol-1 srsy-2 ssr-2 sue-1 sul-2 syd-1 T07F12.4 T12A7.2 T28D6.5 tag-180 tax-6 tbc-16 tbc-8 tmem-132 tom-1 tpa-1 trk-1 trp-2 twk-17 twk-2 twk-43 tyra-3 ubc-17
unc-1 unc-10 unc-103 unc-104 unc-13 unc-14 unc-17 unc-18 unc-2 unc-25 unc-36 unc-41 unc-43 unc-58 unc-7 unc-77 unc-79 unc-80 unc-9 VM106R.1 W05H12.1 Y54G2A.26 ZC581.9 zig-5 ZK265.7

Set: regulation of glutamate receptor signaling pathway (GO:1900449)
